Gene list: TG(20:1(11Z)/18:1(11Z)/24:1(15Z))
Species: Homo sapiens
Database: Harmonizome dataset HMDB Metabolites of Enzymes
Link: http://www.hmdb.ca/metabolites/HMDB50474
Set type: metabolite
Association: protein-metabolite associations by manual literature curation
Measurement: association by literature curation

Genes (34):
APOA1, PNLIPRP2, LPL, APOA5, LIPE, CD36, DGAT1, MGLL, LIPC, APOB, CPT2, LIPF, MOGAT1, PNLIPRP1, PNLIP, CEL, P4HB, PNPLA4, CES1, SLC27A1, CETP, MTTP, CPT1A, LIPA, MOGAT2,
DGAT2, APOA4, PNPLA3, CPT1B, LIPG, APOE, MOGAT3, APOC3, PLB1
